Organism: Candida dubliniensis CD36
Source: Gene Ontology annotations
Aspect: molecular function
Evidence codes: IEA electronic annotation

Genes annotated directly (1):
- DYN1: enables, IEA

GO term: dynein light intermediate chain binding
Binding to a light intermediate chain of the dynein complex.
Identifier: GO:0051959
Parent terms: is a protein binding
